Organism: Pseudomonas aeruginosa PAO1
Source: Gene Ontology annotations
Aspect: molecular function
Evidence codes: IEA electronic annotation

Genes annotated directly (1):
- catC: enables, IEA

GO term: muconolactone delta-isomerase activity
Catalysis of the reaction: (S)-muconolactone = (4,5-dihydro-5-oxofuran-2-yl)-acetate.
Identifier: GO:0016159
Synonyms: muconolactone D-isomerase activity
Parent terms: is a intramolecular oxidoreductase activity, transposing C=C bonds
